# epidermis development

Organism: Homo sapiens
Source: Harmonizome dataset GO Biological Process Annotations 2025
Set type: biological process
Association: gene-biological process associations from curated gene annotations
Measurement: association by literature curation

The process whose specific outcome is the progression of the epidermis over time, from its formation to the mature structure. The epidermis is the outer epithelial layer of a plant or animal, it may be a single layer that produces an extracellular material (e.g. the cuticle of arthropods) or a complex stratified squamous epithelium, as in the case of many vertebrate species. (Gene Ontology, GO_0008544)

Genes (87):
OVOL1, KRT5, SPRR2G, SPRR2B, KRT32, HOXB13, SPRR3, HDAC1, KLK5, GLI2, KRT83, FOXN1, KPLCE, FLOT2, ZNF750, FGFR2, NTF4, EMP1, SPRR2F, KRT34, KRT10, EDAR, KRT15, GRHL3, S100A7,
OVOL3, FGF7, ATP2A2, COL17A1, SPRR2E, KRT31, MANSC4, KRT9, HDAC2, STS, LAMB3, DSPP, GJB5, DLL1, EVPL, GATA6, KLK6, PPP3CA, YBX1, SPRR1A, RIMBP2, CASP14, LCE2B, HLA-DRB1, ATP2C1,
CERS3, LAMA4, TGM5, SVEP1, GRHL1, GLI1, SPINT1, KRT14, CCN2, KRT2, CRABP2, SCEL, DCT, SPRR2D, KLK14, WAS, BNC1, KRT85, PTHLH, KRTDAP, SPRR1B, FABP5, UGCG, EDA2R, KRTAP5-3,
ALDH3A2, WNT10A, LAMC2, ACER1, PLOD1, CALML5, SPINK5, FLG2, POU2F3, CDSN, COL7A1, OVOL2

Link: http://amigo.geneontology.org/amigo/term/GO:0008544
